Organism: Homo sapiens
Source: Probes & Drugs

Targets (4):
- ADAM17 (ADAM metallopeptidase domain 17): biochemical pActivity 8.08; cellular pActivity 8.1
- MMP1 (matrix metallopeptidase 1): biochemical pActivity 8.16
- MMP13 (matrix metallopeptidase 13): biochemical pActivity 8.52
- MMP2 (matrix metallopeptidase 2): biochemical pActivity 8.33

Compound: TMI 1
